# periventricular stratum of r6Co

Organism: Mus musculus (genes given as human orthologs)
Source: Harmonizome dataset Allen Brain Atlas Adult Mouse Brain Tissue Gene Expression Profiles
Set type: tissue
Association: gene-tissue associations by differential expression of gene across tissues
Measurement: gene expression by in situ hybridization

High expression (1645):
ZNF454, UBXN10, UQCR11, TIE1, ESS2, LSM14A, SPAST, ZNF12, EVI2B, ALPL, ECM1, TCF21, CCDC157, PCF11, S1PR3, YAE1, HMGCL, CENPU, SPG11, PRXL2A, OTX2, FADS2, EPAS1, TMEM26, NPAT,
ABCC1, SLC16A9, LIAT1, PHPT1, PYROXD1, PTPRH, ACADSB, DISP1, ABRAXAS2, TARS2, C12orf60, PHF21A, PRRG3, EIF2A, CASP9, RUSF1, C2orf42, INIP, ZNF764, CRTAP, CTNND1, MID2, CLTB, IMPG2, OR6B1,
ATG16L2, C5orf52, CBLC, OR2T1, STARD13, SFXN1, LDAF1, C8orf82, FKBP9, NWD1, LVRN, IP6K3, ADAM2, NOL8, ABHD4, SPRY1, MIGA1, ATP11A, TP53BP2, TMEM147, CRTC3, EMP1, SOD3, FSTL3, PLK3,
ARL3, ATRAID, CYSLTR1, TMEM232, RAP2C, TEX12, FBXO16, BRS3, CMTM8, NOTCH2, SNTA1, OTUD4, MRPL27, SCX, S1PR4, DNAJC19, RANBP10, CCL20, DUS2, SCPEP1, RNASEH2C, LOXL4, KLHL26, NEO1, GP1BA,
LIM2, PDGFB, CHRAC1, COL4A4, NEMP2, PRDX4, YIPF3, TAS2R10, CST9L, PDK4, EPM2A, SH3BP5, NFAT5, CCDC80, UNC13D, AMPD2, NFYA, NME8, STXBP4, TBATA, HYOU1, CFAP263, CARD9, SMAD7, MED4,
ETS1, MEP1B, FUCA1, TRNAU1AP, OTUD6B, VASN, TSSK3, TRPV4, TBC1D1, RAB2B, CBLIF, MMP2, GBP7, ADORA2B, MELTF, SSH1, INPPL1, CFAP65, TRPM3, HSPA5, F2RL3, RBM8A, SH3RF1, SYTL1, UPP1,
KPLCE, CTNNAL1, OR13D1, MRPL58, CNOT2, HECA, FANCM, AOX1, HDAC3, SCYL1, FNDC3B, ACKR4, CFAP206, TMEM72, CYBA, PARD6B, AQP11, MGMT, ALKBH5, MOV10, ENPEP, GCM1, NEDD1, COX7A1, C3orf62,
NDST1, ACAA2, PHLDB2, ARMH1, R3HCC1L, SDF2, TYW5, ICOS, SLC5A6, MGP, ADGRF3, MARCHF3, TMEM65, ARMC2, ECH1, TSPO, UPF1, MPI, TRIM6-TRIM34, RBM46, VCAM1, CEMIP, PREP, HEPH, PRRG2,
DGCR2, ATP5PD, C5AR1, SLC39A12, AREG, CCN5, EPCIP, FBLN5, S1PR2, INPP1, CDNF, SYPL1, DHTKD1, CPSF4, CA14, SLC16A4, CDK19, DSG1, SLC4A5, ZCCHC8, MRGPRX3, CPXCR1, UBAP1, SPEF1, AXL,
RASSF9, NFATC1, ANAPC1, IGF2BP2, TMCO5A, ADAMTSL5, CCDC174, RHOBTB3, TLX3, LOC81691, P2RX7, PRXL2C, SLC24A5, CTNNA1, OSBPL11, ALDH6A1, RNF126, PLD2, TMEM237, SLC35G1, CHLSN, ZUP1, PCYT2, SMPD1, ACE2,
SLC35B3, EPHX4, DHX38, SMYD4, GRB7, EMILIN3, TULP1, CAPRIN1, NFE2L1, C5orf15, PGPEP1, ENAM, TFAM, TEX46, KLF3, PHKB, XPA, TNFRSF1A, ADAT2, INTS1, PSENEN, GPR137, CDYL, HEMK1, LCP1,
CLRN1, ZKSCAN8, NCBP1, ABCB8, SATB1, BUB1, LIPK, PRR32, MFRP, TOR1B, WBP4, WFDC2, ZNF658, TCAP, PRR15, ZNF217, EFEMP2, C1QA, CTLA4, SLC39A13, SORBS3, INO80C, VWA8, YRDC, BGN,
NAT1, SSRP1, CDH26, ZNF174, ANXA9, LRIG2, KLHDC8B, ELMO3, XCR1, NAAA, CD48, FCMR, ATP4A, UEVLD, NQO2, THYN1, EPHX1, PATZ1, GARS1, MTUS2, ENTPD5, ATP7A, MED31, POLE2, FMO5,
STX19, TRPC7, RNASET2, AK8, HOXB2, PTGIR, CD74, MTHFR, SLC33A1, FBXW8, VPS53, PLIN4, DAZ2, RCE1, RAB11B, NELL1, LOC646862, DNAJC18, MCCC1, ESM1, CFAP96, TRIM17, PDLIM4, FOLR1, STEAP4,
FBN1, PARVA, CCR9, SVBP, KIAA1191, TAS2R39, NUAK2, FST, ACE, MMUT, KCNE2, ZFP69, ENPP2, GAS2, ECRG4, RADX, TIMP3, ERCC3, IKBIP, CC2D1B, TIPIN, PRPS1L1, NGDN, CCND3, ZBTB48,
C17orf67, PKN3, NIBAN2, TMEM106C, SSUH2, TIMD4, ACTL7A, RASIP1, RLBP1, CP, ELOA, RBP1, F9, DHX40, REX1BD, UNC119B, EML4, TRAM1, FGD4, PDE12, UBL5, NUBP1, CAT, FAF1, EPN3,
FZD2, PRELP, BBS9, CHCHD6, LARP4, ALS2CL, C15orf61, TMEM208, CXCR2, LAPTM4B, ATP6AP2, DAD1, GSTO1, CCPG1, EDA2R, SOD1, MYBBP1A, FAM110D, ECHS1, LILRB3, HOXA9, ACOX2, MZB1, CA12, OGFOD3,
ASB5, TMC5, GCM2, BCAR3, SEMA3B, MYO1C, CDC42BPG, ELOC, IGFBP7, USO1, ZNF397, FAM110C, ZNHIT1, SDHA, SUCLG2, LYPD6B, S100A3, PTGDS, DCLK1, TLR1, TMEM95, MMS19, EXOSC6, ACTR6, NUDT4,
MMP14, TCP11X2, C18orf54, LMCD1, MYO1H, EVC2, TNS4, CES3, EMB, SFRP1, HIPK3, TAX1BP3, GGACT, LOC100129520, CLDN2, ETV2, TGFBR2, IBA57, ERI2, KAZALD1, LYAR, CCP110, ACTA2, COMMD5, ZNF354C,
CALML4, CD82, MFAP4, INSR, ECE1, CA2, ARL11, C8orf74, TMEM101, MAPK1IP1L, ROBO4, IQCE, PNKP, KLHDC7A, MRPS10, STEAP1, INTS14, PIGP, BCKDHB, RNF185, DRAM2, SOFU1, NPHS2, DPPA5, ZNF383,
DCUN1D1, KDM3B, GGN, CCDC54, RASGRP4, ARHGDIB, CEP85, LGALS3BP, TALDO1, ANKAR, HTR2B, GSTM5, PATE2, SEC24D, GRK1, MS4A1, ST13, VAMP8, CSNK1G2, TADA2A, FRAT2, MCOLN3, GUSB, ETFRF1, FETUB,
CAB39L, ATAD2, UBE2D2, CREB5, FRMPD1, ME1, ENTPD2, CHID1, CNTD1, MSS51, CYS1, RHOD, TMEM143, CRB2, BMPR1A, RCOR1, CFAP97, CCDC166, CKAP2, MAPK14, ZAN, RIBC1, BST1, HGH1, CDKAL1,
TREML2, C1orf115, SPIDR, STK39, SSPOP, JHY, AKR1D1, GSN, MITD1, CGNL1, DTX1, COL9A3, LRG1, MRPL51, TMEM205, VIRMA, MXRA8, MLF1, DNAJB4, GM2A, ACO2, TRIM71, SLC26A6, CCDC25, EFEMP1,
SLAIN2, KL, PHACTR2, AMOTL2, PCDHGA4, MICU3, GNG5, TGS1, SYVN1, CEP70, CDT1, MCM8, SLC2A5, TAX1BP1, CCDC60, CDH17, FAM234A, KANK2, C1QTNF5, SLC22A14, MRPL18, CNNM3, ADGRA3, KPTN, RHOBTB1,
SDR9C7, DBT, COX6B2, ZFP28, GUCA2A, C5orf34, PBXIP1, OSR1, BRD2, SLC12A2, KICS2, APOOL, F11R, LRRC1, CROT, ABCA4, SGK2, LPAR3, CD164, TCF23, IL6, ITGB7, ERAP1, ANXA10, OR52D1,
PFDN5, MTA3, ZNF668, DQX1, CLEC6A, ERI1, TMEM177, MIPOL1, ZNF326, GPR68, TIMM17A, ZNF691, SPAG16, ESPNL, GPR119, CCHCR1, SLC39A4, FAM216B, AK9, KRT75, MYOM2, SELENOP, DEPDC5, STRA6, MYO1D,
SLC16A8, LKAAEAR1, DEPDC1, MAPK13, RNASE6, RPAIN, FGFRL1, ECSCR, FZD4, DDR2, SERINC2, SLC25A20, ITGB8, RP2, SVEP1, TICAM1, AAR2, STXBP3, ERBB3, CNPY1, DAZAP2, BRF1, HNRNPF, UBE2A, HIC1,
RAB10, GCC2, RNASE11, MACROH2A2, NID2, CFAP91, C1QBP, UBE2V1, RPL11, WLS, MLLT1, DNAH10, COX6B1, BOLA3, MOXD1, PDIA3, TBC1D9, HFE, TKTL1, HOXD8, FNTB, IFT88, TTR, LRRC39, FSD2,
CSK, KIF9, RCBTB1, RAD54L, DNASE1L1, MAPKAPK2, FLI1, DXO, PKHD1, CHD9, SLC43A1, MRPL1, NDUFB3, IL6ST, NDUFB9, NMUR1, FAP, EGR4, PDS5B, HPDL, CYB561, PKD2, NRXN1, SLC9A1, PHF23,
POLR3A, LIMK2, CMTM5, COL8A2, UTP4, COX11, DYNC2LI1, GLUD1, SUMO3, DLX5, ACACB, LRFN4, FAM120A, EPCAM, H2AC25, ARID3A, LYPD3, REXO2, GJC3, ATP5PO, ID1, JUN, TMEM108, LTBP3, DNAJC3,
RASSF7, MAP3K8, NAA40, BNIP1, MNS1, PTPN7, PIGM, FOXH1, EZR, BMP6, TUT7, PRPF4, ELOVL1, SULF1, CYP21A2, RPP14, MYO7A, WFIKKN2, DEPP1, PPFIBP2, OCA2, MARCHF8, TSC2, EPHB2, GYPC,
KLHL12, PLPPR1, CTF1, TGFBRAP1, LPAR2, ZSWIM7, LACTB2, MIOS, AASDHPPT, SPATA7, SLC26A2, CCR5, MED23, SCUBE3, CYP1A2, PRSS58, LPAR5, SLC46A1, NUDT9, MOB1B, ICMT, POLR3G, NUFIP1, CYP4F22, NCAPD2,
CLTRN, CLYBL, GTF2F2, CYP20A1, TMEM181, CNOT8, EIF5B, TFAP2A, GDF7, GLP2R, ZZEF1, CTDSPL, FFAR4, TCAF2, C2CD3, MRRF, SLC25A30, MIDEAS, TPCN1, LNX2, NPHP4, TMEM260, IL9R, RXFP4, DNAAF2,
CABLES2, TRDMT1, ST8SIA6, GLB1, SDS, GTSF1L, FBRS, PLEKHG2, NELFE, ZC3H12C, JPT2, XRCC6, ADGRE1, HSD17B12, ACBD5, MTHFD1L, H2AJ, NAT2, TNFRSF12A, ENG, STK11, SGMS2, H2BC10, ACAP3, PTGFR,
IQCF1, DNAH7, CYP2U1, STX18, BAX, MORC4, PABIR1, ADD1, PROKR2, ZHX1, AHCYL1, PDLIM2, AQP1, CDH3, COL5A3, SLC29A4, COL4A6, BBS2, OR51T1, C6orf120, STARD6, CORO2A, DESI2, GOLGA1, AOC2,
N4BP3, HIP1, YIF1A, EGFL8, NUDT15, H1-8, VGLL4, NAALADL1, NKAPL, NDP, JAML, BARD1, SLC6A20, RIN3, GALK1, KCNK7, CFAP54, C10orf88, FOXR2, NCAPG, ITFG1, PAICS, MSH4, F2, SLC25A19,
HEPACAM2, TMEM52, CPS1, PDIA4, CFAP57, TRAF2, ZNF585A, CLDN1, ODAD1, MNMIP1, BFSP2, SIGLEC1, ZNF292, ERLIN2, SLC31A2, SLC22A8, ALOX5AP, ALPK1, TMEM245, HS1BP3, TRPM7, COX10, ANKRD10, TTI2, PKD1L3,
LRP5, ALDH7A1, GPR174, APOA2, ADGRG4, OLIG2, ADGRA2, TEAD1, ANKRD13C, CLEC4D, PLTP, ENTR1, CCDC13, SLC19A1, C2orf76, KRT5, ADPRHL1, TNNI2, MAP3K6, NME3, PRLR, ODAD4, IL36B, OR51A7, ARHGEF5,
SLC27A1, STK4, UACA, ARF4, MTHFD1, ARL5A, PHKG1, ARHGEF19, MAGEB1, INCENP, FOXA2, SNAP29, FKBP14, SDCBP2, C9orf78, HNF4A, ENPP5, LCA5L, ZNF175, TOMM20, PTGIS, ACBD6, RAB19, BEND5, USP2,
SLC22A6, CD2, DMAP1, ZNF622, INTS15, NACA, KYAT3, PIK3C2B, H2BC4, NAALADL2, RIMOC1, HOXC5, SH2D1A, PKN2, RPL13, ZNF274, ANKRD23, PLAT, BOK, DTYMK, NDUFA7, PIPOX, WWC2, PXMP2, IGFN1,
ELK3, LEPR, CTNNB1, ST6GALNAC4, TNIP3, ENPP6, IFT52, ARL13B, RBM45, ZNF275, ZNF438, PTPRB, SOAT1, CCR1, BPHL, KLHL38, MROH7, MSX1, TXLNA, REG3A, ARMH4, TFB1M, TSSK2, PCGF5, LOC100652824,
TMEM225, HELB, CBLB, HAX1, PSKH1, VPS9D1, CRISPLD2, ZBTB35, UNC13C, CETN2, ARHGAP25, CCDC63, EFCAB14, LAPTM4A, OR4K2, CCL2, NKPD1, SNX8, LRRK1, ACTN1, MAPK4, BZW2, CREB3, TSSK1B, ITIH2,
ATAD2B, PRPS2, WDR86, RTEL1, EPHA3, CYP4F8, CFAP298, PARP6, ZDHHC9, PIGG, KLK6, LRRC26, DPY19L4, PDE6D, RSPO4, KIF16B, SHBG, REC8, RABEP2, DENND6A, ACVR2B, DNALI1, RNF13, ADCY7, IZUMO3,
COPB2, PSD2, LSMEM1, TERT, COX18, TINAGL1, SIRT5, AQP5, LRWD1, POC5, CD14, C3orf38, LIFR, PLLP, TMEM176A, CTDSP1, DSP, EIF3E, NDOR1, PPP2R1A, RNF217, MAPK15, PSAT1, LSM4, PDIA6,
AHR, CARNS1, ANKIB1, DNAI4, PPARGC1A, OSGIN2, TUSC1, CCR2, UGT2A3, ZC2HC1C, LOC152586, AP1S2, COL1A1, CTC1, TBC1D10B, LONP2, CYTL1, FZD9, SKIDA1, OCLN, TSACC, ZFAND4, THBS1, DCT, FAAP24,
SH2D4B, TMEM71, CPED1, TLK1, BMX, IRF1, GAS6, LYZ, HOXD3, OSMR, NDUFB2, DIPK1C, VPREB3, CPNE2, MDK, DAAM2, NCSTN, ELP4, LPAR6, EVA1C, USP54, RDH5, MPPED2, CCDC146, SACK1A,
NSL1, DLX3, PTPN21, PROCR, FOXI2, FOXD1, MPDU1, CFLAR, GLUL, HOXB6, FABP2, SLC15A3, CEP128, NLRP10, CXCL12, CLMP, TYMP, HADH, ZBTB26, ZNF800, TBXAS1, LRRC45, NXNL2, CD79A, PDZK1,
AXIN1, PHLDB1, ANKMY1, PCOLCE, OOEP, ATP6V1B1, DRAP1, ITK, ANLN, MOCS3, TMEM100, DBX2, MPPE1, SAMSN1, NR6A1, CCR4, FBXO46, ARL13A, BLTP2, TCN2, SCYL2, SPACA1, XAF1, CFAP74, TMPRSS6,
FOXJ1, TBCB, KIF5B, ITGA5, SERTAD3, CRYAB, FAHD1, S100A8, SAV1, NCR1, ANGPT1, TNN, ANKRD16, PROX2, SAA1, NAT9, COL8A1, TRIR, MATN3, VAMP7, TMED10, RPP21, CD300E, FAM162A, GLE1,
CACUL1, SERPINH1, DDX3Y, PFN2, APOE, MYL9, HPS4, RHOT2, TCAIM, RGS1, EPHB3, PCMTD2, SIK2, MIXL1, UGT2B7, ZFP62, FABP4, TEKT5, AHCYL2, RNF216, TEN1, PHGDH, SEC11C, ZC3H12B, FLJ22184,
NDRG1, ACADS, ATP10B, PYCR3, ECM2, MRPS22, ACSM4, FSHB, APLP2, PAG1, OCRL, WDR43, CXCR3, TOM1L2, RAB3IL1, BLVRB, CACNA1S, OSTF1, EIF4G2, PRSS33, CPSF3, SETD7, BDH2, NSMCE1, SLC2A2,
ERCC6L, EPPK1, ZNF8, FBXW10, SOX13, PROZ, WDR44, OR11L1, PLEKHG3, PTGDR2, AKR1C4, C2orf68, ERBB2, COMTD1, TAT, IZUMO1, KIRREL3, HSPG2, ADH7, BCKDK, CDCP2, GFAP, OSBP, ABCD4, SNX9,
CCDC117, ATP1A4, ITIH5, GEMIN6, TNS1, A2M, FBN2, ITGB5, ASB11, CNST, SPARC, FHIP1A, HPS3, IRAK1, TMEM220, PLEK2, CSRNP2, PREB, PARP2, PHF24, C15orf40, UBQLN1, MPND, GUCY2D, CDC25A,
UPK3B, CFAP44, FNTA, ACAD8, NUDT12, STAP2, P2RY13, IL1A, TNS2, STIM1, FBXW9, POFUT4, RWDD3, TRIOBP, PPP1R9A, ANKRD60, MOBP, RAB39B, JUP, TEX47, SLC25A17, TRIM60, APP, FBLN1, PLCB2,
DYNLRB2, ADRB2, SSH2, CPN1, PACS2, CTBP1, KCNK5, IQUB, CIDEB, FIZ1, MXD3, LTB4R, ELAVL1, ST6GALNAC2, HPGD, GRXCR1, BORCS8, POFUT2, AGA, ESAM, ADAP2, TLR5, FKBP10, LXN, VIPAS39,
ACKR2, GATM, UBAC1, RGS11, MESD, PSAP, C8B, SLC16A1, ZC3H10, SLC16A13, CARD19, HDAC6, ARTN, ZFYVE26, CHCHD10, TBC1D12, VWA3A, KRT18, MYH4, KIF13B, BIRC7, ANAPC16, SP6, CLEC14A, IDO1,
PPM1G, DARS2, MSI1, IGF2BP3, ZKSCAN2, VPS37C, NYX, AGPS, DCAF4, OR52J3, CLEC12A, UBE2J1, CCR3, DOCK7, TTC21A, KRT24, IFNE, PLCD4, ANXA2, SNAPC4, RHOG, MRPS7, DLC1, S100A16, SMC4,
RASSF8, GATAD2A, RAP1B, ATOX1, RABGAP1L, GTF2E2, METTL3, KCNJ13, RCBTB2, P2RY12, HP, GLB1L, ANGPT2, SHC4, ZDHHC5, CAMKMT, STIM2, EXO5, CERS2, ZNF474, MRPS35, NOL12, FBXO31, AMFR, TDRD9,
MCM2, EML3, OXLD1, XPO4, TUBGCP3, RPL18A, PLA2G10, GOSR1, MRPL33, EIF4E2, PKD2L1, TAS2R41, TSG101, SCARF1, RNF167, BCO1, MRPL17, SREBF1, ADAMTS1, ELOVL3, GLMP, CHCT1, F13A1, TAS2R14, RFK,
PCDHGB7, SUV39H2, MMP28, FOXF1, TIMP1, FGF18, OSM, ACSM2A, UBL3, ARFIP1, ABO, CASS4, PLIN3, STK3, SLC25A39, F2RL1, ZNRF2, MAP2K6, FSAF1, HDAC8, MRPS5, SIRAL2, TIMM22, KANK3, NPC2,
CENPO, TRIM63, KIRREL1, DIP2A, DHX29, RAB3IP, PRRG4, ARSA, DDX60, GK, ADCY10, RPS27L, KLF8, TPT1, BLOC1S5, NABP1, DNAAF11, RHOB, GLTP, AEBP1, MARK4, NXT2, C9orf50, BDKRB1, GRB14,
ABHD3, ARHGAP22, PMP22, CENPN, GNG11, FSTL1, CDC6, SFTPD, SMIM19, SNX22, COPS8, GLIS3, ZNF672, PRR5L, THNSL1, TBCD, CCDC158, TLR2, ZNF780A, FBXO36, SEC61G, ITPKB, CYP4A22, H1-2, ACOT12,
NPR3, HNRNPA2B1, CSE1L, ZNF638, FGB, TBC1D16, FBH1, OSGIN1, SUGCT, CKB, PGLS, ZC3H7B, DRC7, WSCD1, FADS3, COLEC12, HSF1, TRAF5, ZDHHC23, MAPK6, CHD4, GSTK1, PIWIL4, SMARCA2, EIF1AY,
TMEM222, CNN3, RNFT1, SHMT1, CAPS2, MAP7, EFHD1, FBXO5, SLFN5, CD6, SOCS4, GARRE1, PGBDF, CREB1, PSMD4, MED27, MYBL1, GNAS, SMCR8, ZCCHC4, UBR4, MMP8, CLEC4G, NUP42, MRC2,
SACK1H, RNF7, EMX2, LIPE, ADAMTS4, TBC1D10A, UCP3, MPP7, TK1, EPHA8, NUP54, TIRAP, SLC35D2, FAM209B, WDR38, TCL1A, HIPK2, LRRK2, PCDHGB6, LEMD2, LRRC71, GATA4, RNF152, CAPN1, ACVR1,
GRAMD2B, VKORC1, RNF223, MORC1, SIX3, FAM228B, GABRA3, LRRC20, GFUS, PRKCSH, PABPC1, CYB5B, WBP2NL, PLEKHG6, IPO8, LCOR, RBM38, FIRRM, GLI3, CSNK2B
